USP22
Homo sapiens, miEAA, NPInter mature

microRNAs (65):
hsa-miR-616-3p, hsa-miR-34b-3p, hsa-miR-4273, hsa-miR-191-3p, hsa-miR-3153, hsa-miR-890, hsa-miR-3180-3p, hsa-miR-4277, hsa-miR-641, hsa-miR-922, hsa-miR-548h-5p, hsa-miR-802, hsa-miR-3120-3p, hsa-miR-183-3p, hsa-miR-30c-1-3p, hsa-miR-3179, hsa-miR-548w, hsa-miR-205-3p, hsa-miR-548j-5p, hsa-miR-3133, hsa-miR-365a-3p, hsa-miR-508-3p, hsa-miR-4323, hsa-miR-196b-3p, hsa-miR-4268,
hsa-miR-330-3p, hsa-miR-382-3p, hsa-miR-1283, hsa-miR-373-3p, hsa-miR-548a-5p, hsa-miR-561-3p, hsa-miR-1236-3p, hsa-miR-125b-2-3p, hsa-miR-549a-3p, hsa-miR-3202, hsa-miR-548i, hsa-miR-600, hsa-miR-30b-3p, hsa-miR-362-3p, hsa-miR-140-3p, hsa-miR-329-3p, hsa-miR-30e-3p, hsa-miR-607, hsa-miR-371a-3p, hsa-miR-30d-3p, hsa-miR-200c-3p, hsa-miR-545-3p, hsa-miR-1252-5p, hsa-miR-494-3p, hsa-miR-30a-3p,
hsa-miR-142-3p, hsa-miR-577, hsa-miR-548b-3p, hsa-miR-3184-3p, hsa-miR-346, hsa-miR-361-3p, hsa-miR-570-3p, hsa-miR-548d-3p, hsa-miR-513b-5p, hsa-miR-559, hsa-miR-22-3p, hsa-miR-4305, hsa-miR-548c-3p, hsa-miR-590-3p, hsa-miR-664a-3p
